Organism: Mus musculus
Source: miEAA, GO Annotations indirect mature

microRNAs (11):
mmu-miR-129-1-3p, mmu-miR-129-2-3p, mmu-miR-1896, mmu-miR-1971, mmu-miR-1981-5p, mmu-miR-3064-5p, mmu-miR-3085-3p, mmu-miR-3110-5p, mmu-miR-325-3p, mmu-miR-5125, mmu-miR-590-3p

microRNA set: SMN complex (GO:0032797)
